# AKIRIN2

Organism: Homo sapiens
Source: Harmonizome dataset Pathway Commons Protein-Protein Interactions
Set type: interacting protein
Association: protein-protein associations from low-throughput or high-throughput protein-protein interaction data
Measurement: association by data aggregation

akirin 2.  (NCBI Entrez Gene Database, 55122)

Genes (10):
CCDC85B CDK2 ELAVL1 HNF4A LNX1 NRF1 ONECUT1 SIRT1 SPG21 UBC

Link: http://www.ncbi.nlm.nih.gov/gene/55122
